# histone binding

Organism: Xenopus laevis
Source: Gene Ontology annotations
Aspect: molecular function
Evidence codes: IEA electronic annotation; IPI physical interaction; ISS sequence or structural similarity

Binding to a histone, any of a group of water-soluble proteins found in association with the DNA of eukaryotic or archaeal chromosomes. They are involved in the condensation and coiling of chromosomes during cell division and have also been implicated in gene regulation and DNA replication. They may be chemically modified (methylated, acetlyated and others) to regulate gene transcription.

Genes annotated directly (2):
- nap1l1.L (nucleosome assembly protein 1 like 1 L homeolog): enables, IPI with UniProtKB:P15308 PMID:15928086; IEA
- nap1l1.S (nucleosome assembly protein 1 like 1 S homeolog): enables, IPI with UniProtKB:P15308 PMID:15928086; IEA

Genes annotated directly: enables, ISS; IEA (4):
rnf168.L, rnf8.L, rnf8.S, usp16.L

Genes annotated directly: enables, IEA (20):
chd8.S, smarca2.L, hat1.S, nap1l4.S, smarca4.S, smarca4.L, daxx.L, sfmbt2.S, mllt10.L, mllt10.S, jak2.L, chd8.L, hpf1.L, uhrf2.S, hat1.L, smarca2.S, rnf168.S, uhrf2.L, mllt6.L, rag1.L

Genes annotated directly: enables, ISS (8):
- prmt6.S (protein arginine methyltransferase 6 S homeolog)
- sap30l.L (SAP30-like L homeolog)
- mysm1.L (Myb like, SWIRM and MPN domains 1 L homeolog)
- sap30l.S (SAP30-like S homeolog)
- anp32e.L (acidic nuclear phosphoprotein 32 family member E L homeolog)
- rag1.S (recombination activating gene 1 S homeolog)
- spty2d1.S (SPT2 chromatin protein domain containing 1 S homeolog)
- uhrf1.S (ubiquitin-like with PHD and ring finger domains 1 S homeolog)

Identifier: GO:0042393
Parent terms: is a protein binding
